Relations of Homo sapiens ENDOD1 in curated interaction databases, through Pathway Commons

ENDOD1 interacts with ACKR2 (BioGRID) [PMID 33961781]; AGPAT3 (BioGRID) [PMID 33961781]; ATG16L1 (BioGRID) [PMID 37689310]; BSCL2 (BioGRID) [PMID 33961781]; BZW2 (IntAct/BioGRID) [PMID 28514442, 33961781]; C20orf141 (BioGRID) [PMID 33961781]; C5AR1 (BioGRID) [PMID 33961781]; CAV1 (BioGRID) [PMID 33961781]; CAV3 (IntAct/BioGRID) [PMID 28514442, 33961781]; COG7 (BioGRID) [PMID 33961781]; COPB2 (BioGRID) [PMID 35271311]; CTDSP2 (IntAct/BioGRID) [PMID 26186194, 28514442, 33961781]; CYB5A (IntAct/BioGRID) [PMID 28514442, 33961781]; DDX39A (BioGRID) [PMID 32393512]; DHCR24 (BioGRID) [PMID 33961781]; DPEP1 (IntAct/BioGRID) [PMID 28514442, 33961781]; EDNRA (BioGRID) [PMID 33961781]; ENO1 (BioGRID) [PMID 22658674]; FFAR1 (BioGRID) [PMID 33961781]; FNDC5 (IntAct/BioGRID) [PMID 28514442, 33961781]; GOLT1B (IntAct/BioGRID) [PMID 26496610]; GPR141 (BioGRID) [PMID 33961781]; HMOX2 (BioGRID) [PMID 33961781]; HNRNPL (BioGRID) [PMID 28611215]; HRAS (BioGRID) [PMID 30639242].
ENDOD1 interacts with IL13RA2 (IntAct/BioGRID) [PMID 28514442, 33961781]; KIF21A (IntAct/BioGRID) [PMID 26496610]; LAMTOR1 (BioGRID) [PMID 33961781]; LDAF1 (BioGRID) [PMID 33961781]; LMBR1L (BioGRID) [PMID 31073040]; LYPD3 (IntAct/BioGRID) [PMID 26186194, 28514442, 33961781]; MARCHF3 (BioGRID) [PMID 32614325]; MFSD8 (BioGRID) [PMID 33961781]; MOV10 (BioGRID) [PMID 22658674]; NKAIN4 (BioGRID) [PMID 33961781]; NXF1 (BioGRID) [PMID 22658674]; P2RY2 (BioGRID) [PMID 33961781]; PLEKHA4 (BioGRID) [PMID 31091453]; PLEKHM3 (BioGRID) [PMID 33961781]; RAET1L (BioGRID) [PMID 33961781]; REEP1 (BioGRID) [PMID 33961781]; REEP2 (BioGRID) [PMID 33961781]; RER1 (BioGRID) [PMID 33961781]; RNF26 (BioGRID) [PMID 32614325]; RNF4 (BioGRID) [PMID 29180619]; RTN4 (BioGRID) [PMID 35271311]; SEC62 (BioGRID) [PMID 33961781]; SHMT2 (BioGRID) [PMID 22658674]; SLC19A2 (BioGRID) [PMID 33961781]; SLC31A2 (BioGRID) [PMID 33961781].
ENDOD1 interacts with SLC34A2 (IntAct/BioGRID) [PMID 28514442, 33961781]; SLC43A3 (BioGRID) [PMID 33961781]; SMPD3 (IntAct/BioGRID) [PMID 28514442, 33961781]; SOX2 (BioGRID) [PMID 34732716]; SPPL2B (IntAct/BioGRID) [PMID 28514442, 33961781]; SSMEM1 (BioGRID) [PMID 33961781]; STARD3NL (BioGRID) [PMID 33961781]; STOM (IntAct/BioGRID) [PMID 27173435]; STRIP1 (BioGRID) [PMID 33961781]; STRN (BioGRID) [PMID 33961781]; STRN3 (BioGRID) [PMID 33961781]; SUN2 (BioGRID) [PMID 33961781]; TACR1 (BioGRID) [PMID 33961781]; TGOLN2 (BioGRID) [PMID 35696571]; TMEM106B (BioGRID) [PMID 33545068]; TMEM184A (BioGRID) [PMID 33961781]; TMEM43 (BioGRID) [PMID 33961781]; TMEM72 (BioGRID) [PMID 33961781]; TNFRSF10C (BioGRID) [PMID 33961781]; TRIM67 (BioGRID) [PMID 36215168]; TSPAN16 (BioGRID) [PMID 33961781]; VAPA (BioGRID) [PMID 35271311]; VSNL1 (IntAct/BioGRID) [PMID 32296183]; YIPF3 (IntAct/BioGRID) [PMID 28514442, 33961781].